GO term: phosphofructokinase activity
Species: Mus musculus
Database: Gene Ontology annotations
Description: Catalysis of the transfer of a phosphate group, usually from ATP, to a phosphofructose substrate molecule.
Identifier: GO:0008443
Parent terms: is a phosphotransferase activity, alcohol group as acceptor; is a carbohydrate kinase activity
Child terms with annotated genes: 6-phosphofructokinase activity (3); 6-phosphofructo-2-kinase activity (4)
Aspect: molecular function
Evidence codes: IDA direct assay; ISO sequence orthology

Genes annotated directly (1):
- Pfkm (phosphofructokinase, muscle): enables, IDA (occurs in skeletal muscle tissue) PMID:11785984; ISO

Further genes annotated to more specific terms (6):
Pfkp Pfkfb4 Pfkfb1 Pfkfb3 Pfkfb2 Pfkl
